Organism: Homo sapiens
Source: Harmonizome dataset GAD Gene-Disease Associations
Set type: disease
Association: gene-disease associations curated from genetic association studies
Measurement: genetic association by data aggregation from genome-wide association and other genetic association studies

Genes (7):
- HLA-DRB4 (major histocompatibility complex, class II, DR beta 4)
- HLA-B (major histocompatibility complex, class I, B)
- HLA-DRB1 (major histocompatibility complex, class II, DR beta 1)
- HLA-DQB1 (major histocompatibility complex, class II, DQ beta 1)
- FCGR3A (Fc gamma receptor IIIa)
- TP53 (tumor protein p53)
- HLA-DRB5 (major histocompatibility complex, class II, DR beta 5)

Gene list: kaposi's sarcoma
A connective tissue cancer that derives_from lymphatic endothelium, and derives_from spindle cells, results_in_formation_of vascular channels that fill with blood cells, has_material_basis_in Human herpesvirus 8 (HHV8). (Human Disease Ontology, DOID_8632)
